# PMC2934757__F1a

Organism: Homo sapiens
Source: Harmonizome dataset PFOCR Pathway Figure Associations 2023
Set type: pathway

Defining the pathway to insulin-like growth factor system targeting in cancer (Pathway Figure Optical Character Recognition, )

Genes (11):
- GRB2 (growth factor receptor bound protein 2)
- IGF1 (insulin like growth factor 1)
- IGFBP1 (insulin like growth factor binding protein 1)
- IGF2R (insulin like growth factor 2 receptor)
- IGFBP2 (insulin like growth factor binding protein 2)
- IGFBP3 (insulin like growth factor binding protein 3)
- IGFBP6 (insulin like growth factor binding protein 6)
- IGFBP4 (insulin like growth factor binding protein 4)
- IRS2 (insulin receptor substrate 2)
- IGFBP5 (insulin like growth factor binding protein 5)
- IGF1R (insulin like growth factor 1 receptor)

Study: PMC2934757
Link: https://pfocr.wikipathways.org/figures/PMC2934757__F1a.html
